GO term: positive regulation of T-helper 17 cell lineage commitment
Species: Mus musculus
Database: Gene Ontology annotations
Description: Any process that activates or increases the frequency, rate or extent of T-helper 17 cell lineage commitment.
Identifier: GO:2000330
Synonyms: positive regulation of T-helper 17 cell fate commitment; positive regulation of Th17 cell lineage commitment; positive regulation of Th17 fate commitment
Parent terms: is a positive regulation of cell fate commitment; is a positive regulation of T-helper 17 cell differentiation; is a regulation of T-helper 17 cell lineage commitment
Regulates: positively regulates T-helper 17 cell lineage commitment
Aspect: biological process
Evidence codes: IBA biological aspect of ancestor; IDA direct assay; IEA electronic annotation; IMP mutant phenotype; ISO sequence orthology

Genes annotated directly (5):
- Brd4 (bromodomain containing 4): involved in, IMP PMID:28262505
- Brd2 (bromodomain containing 2): involved in, IDA PMID:28262505; ISO
- Il23a (interleukin 23, alpha subunit p19): involved in, IDA PMID:19501566; IBA
- Opa1 (OPA1, mitochondrial dynamin like GTPase): involved in, IMP PMID:36171294
- Ep300 (E1A binding protein p300): acts upstream of or within, ISO | involved in, IEA; ISO
